Organism: Homo sapiens
Source: Harmonizome dataset DisGeNET Gene-Disease Associations
Set type: disease
Association: gene-disease associations curated from genetic association studies
Measurement: genetic association by data aggregation from genome-wide association and other genetic association studies

Genes (33):
- TAS2R38 (taste 2 receptor member 38)
- TNC (tenascin C)
- CCDC6 (coiled-coil domain containing 6)
- TP53 (tumor protein p53)
- NKX2-1 (NK2 homeobox 1)
- TFF1 (trefoil factor 1)
- INSL3 (insulin like 3)
- ATF4 (activating transcription factor 4)
- F9 (coagulation factor IX)
- AR (androgen receptor)
- PTEN (phosphatase and tensin homolog)
- SPP1 (secreted phosphoprotein 1)
- CALCA (calcitonin related polypeptide alpha)
- RXFP2 (relaxin family peptide receptor 2)
- MT1A (metallothionein 1A)
- PTTG1 (PTTG1 regulator of sister chromatid separation, securin)
- CCKBR (cholecystokinin B receptor)
- RET (ret proto-oncogene)
- NTRK1 (neurotrophic receptor tyrosine kinase 1)
- RXFP1 (relaxin family peptide receptor 1)
- EGFR (epidermal growth factor receptor)
- VHL (von Hippel-Lindau tumor suppressor)
- TGM2 (transglutaminase 2)
- DPP4 (dipeptidyl peptidase 4)
- SPRY1 (sprouty RTK signaling antagonist 1)
- AOC1 (amine oxidase copper containing 1)
- DDC (dopa decarboxylase)
- GLP1R (glucagon like peptide 1 receptor)
- PTCH1 (patched 1)
- BDNF (brain derived neurotrophic factor)
- TSHR (thyroid stimulating hormone receptor)
- PTH (parathyroid hormone)
- BRAF (B-Raf proto-oncogene, serine/threonine kinase)

Gene set: C-Cell Hyperplasia Of Thyroid
Link: https://www.disgenet.org/browser/0/1/0/C0342190
